Decreased Circulating Ketone Body Level MP:0003458
Mus musculus, Enrichr library MGI Mammalian Phenotype Level 4 2024

Set type: genes associated with a phenotype
Resource: http://www.informatics.jax.org/

Genes (13):
Cidec Bcat2 Sox17 Hmgcs2 Pptc7 Fgf21 Slc27a5 Hadh Pck1 Acot13 Slc2a4 Mgll Agrp
